nemaline myopathy 6
Homo sapiens, Rat Genome Database disease ontology annotations

A nemaline myopathy characterized by autosomal dominant inheritance of childhood onset of slowly progressive proximal muscle weakness, exercise intolerance, and slow movements with stiff muscles that has material basis in heterozygous mutation in the KBTBD13 gene on chromosome 15q22.

Identifier: DOID:0110935
Synonyms: NEM6; nemaline myopathy 6, autosomal dominant
Parent terms: is a autosomal dominant disease; is a nemaline myopathy
Evidence codes: EXP inferred from experiment; IAGP association of genotype and phenotype; ISS sequence or structural similarity

Genes annotated directly (1):
- KBTBD13 (kelch repeat and BTB domain containing 13): EXP from CTD; IAGP from ClinVar; IAGP from OMIM; 6 more
